PD179081
Homo sapiens, Probes & Drugs

Targets (5):
- CHRNA2 (cholinergic receptor nicotinic alpha 2 subunit): cellular pActivity 5.33
- CHRNB4 (cholinergic receptor nicotinic beta 4 subunit): cellular pActivity 5.26
- CHRNA4 (cholinergic receptor nicotinic alpha 4 subunit): cellular pActivity 5.75
- CHRNA3 (cholinergic receptor nicotinic alpha 3 subunit): cellular pActivity 4.73
- CHRNB2 (cholinergic receptor nicotinic beta 2 subunit): cellular pActivity 5.75
